Organism: Homo sapiens
Source: Harmonizome dataset Pathway Commons Protein-Protein Interactions
Set type: interacting protein
Association: protein-protein associations from low-throughput or high-throughput protein-protein interaction data
Measurement: association by data aggregation

Genes (683):
FDFT1, ASPH, U2AF1, SYNCRIP, MARCKS, CAMK2G, PPP1R12A, ITGB1, HNRNPR, SLIRP, LUC7L3, NUDT4, LLGL2, SF3B1, NOP2, RPS27, EIF2S3, MIOS, LIG3, EPRS1, NPLOC4, GTF2I, LMNA, PUS7, PFKL,
DDX21, TMEM214, NTPCR, EXOSC7, DTX3L, KPNA2, PBXIP1, RAB6A, CD9, ILF3, RPS12, HTT, MAP4K4, SAXO6, KHSRP, PRRC2A, MAPK1, IGF2BP1, PRP4K, LSM2, SIPA1L1, PIP4K2A, FNTA, RBM15, MRPS12,
ACSL5, METTL1, AUH, IK, HNRNPA0, ARHGAP1, LMNB2, SSBP1, SNRNP70, PHGDH, DHX9, LGALS4, RPL36A, REPS1, CHCHD3, H4C6, POLR3A, KIF5B, EHD1, PEG3, IMP3, SSB, HNRNPDL, BZW1, G6PD,
CPSF7, MCM7, SUMO1, SPTAN1, PPP1CA, MSH2, H1-2, POLR3C, ASF1A, PIGS, EPB41L2, HSPA9, LUC7L2, JUP, G3BP2, NUCLEOLIN, ADD1, DYNC1I2, CAPRIN1, MICU1, ZC3H18, SRSF4, MCM6, PLLP, STAG2,
ZC3H15, ACP1, NSUN2, PRPF31, MYO1E, MSH3, DDX3X, QARS, HARS2, YBX1, TPD52L2, GTF2E2, TRMT112, TFPI, BUD13, PLS1, SNRPC, RPA3, DDX3Y, EXOSC1, ATXN1, B3GAT3, HNRNPF, RUVBL1, CCAR1,
CDH1, RPS29, SRP9, EIF4G1, ZC2HC1A, NMT1, PLK1, DHX38, LARP7, SCP2, ATIC, PEG10, NSDHL, SF3B3, SMARCC1, RBM12, TFB2M, LRRC47, PHLDB1, NUP98, RPS14, TARS2, SLC25A1, XRCC6, LSM14A,
PLEC, G3BP1, STT3B, SRSF5, CLIC1, BYSL, PGD, KPNB1, GEMIN5, CHEK1, POTEE, ZNF787, TRIM25, JCAD, CNBP, CNP, GAPDH, PES1, HADHB, CYTH2, LRPPRC, EEF1E1, DECR1, SNRPD1, RPL26,
TBL2, RRP12, FAR2, ARHGEF7, RANBP1, ESYT1, CYTH3, SRSF6, PHB1, RTRAF, COPB2, EIF3E, XPO1, PRMT1, RPL31, SF3A3, SLC25A24, EML4, DARS1, LSM1, THUMPD1, HNRNPH3, LUC7L, MPG, SRP54,
MSH6, RALB, LBR, SRPK1, PRPF3, WDR43, HDAC8, DDX51, POLRMT, BCLAF1, LRRC59, RPL8, RXRB, COBLL1, ABLIM3, RNF2, PRPF8, NACA, NAA15, HNRNPM, POP5, KRAS, TMOD2, LGALS3, DDX42,
SEPTIN11, RPL17, RPA1, RPL3, MARS1, SND1, GTF2B, PKP3, CILK1, SLC25A5, NFATC2IP, SUB1, PITPNB, HKDC1, PGAM1, CSDE1, RPS15A, HSPA1B, HSDL2, NUP88, CPSF2, AP3S1, NOP56, LIMA1, VSNL1,
PRKCI, AP1B1, RBMX, ARL1, NOP9, SRSF2, EFTUD2, HSP90AB1, HLA-H, RPS18, PFKP, RPL23A, RBM19, SRSF3, SEPTIN7, EXOSC10, RFC2, DIS3, DNAJC9, DDX6, NXF1, RPS23, MCM3, RSRC2, SF3B2,
SNX5, AKT1, RPL5, PRPF19, RPL38, EIF2S2, DDX1, RPL26L1, CAPZA1, RFC4, VPS51, FUS, RPS4X, MYH14, KHDRBS1, DNM2, HSP90AA1, DSTN, ALYREF, ZRANB2, CIRBP, SNAPIN, RGS7, NIPSNAP2, RPP30,
LSM7, EXOSC5, SPATS2L, RPS25, ACADVL, ARF3, ABT1, A1CF, LDHA, EIF3C, UBAP2L, HADHA, PUF60, GCN1, RPS4Y2, SFXN1, LARS1, MRPS23, PARP2, HMGB2, MX1, ACTB, IGF2BP2, HNRNPAB, PDF,
PCBP1, HEXIM2, ILF2, CCDC59, TMEM33, NOB1, EXOSC6, NOC4L, EHHADH, ITGA6, POLR3B, RALA, POLR1C, RNMT, KARS1, MRPS9, USP39, HEXIM1, TIAL1, PPAN, H1-0, FARP1, ZSCAN2, RBM27, AIMP2,
CHCHD1, DDX17, XPO7, H3-3A, SNW1, TUBB, TPM3, HMGB1, HNRNPLL, ASCC3, SMC3, CYFIP1, DUSP23, NOA1, GTF3C2, FBL, SNRPD2, RPS13, TSLIG3A, ERAP1, ETHE1, STARD10, RARS1, SMURF2, DDX47,
TAGLN2, MYBBP1A, YTHDF2, DBR1, ERI1, SMU1, SRSF11, GTF2E1, TRMT6, LSR, ZC3H4, IARS1, CDC5L, HNRNPU, PKP2, RHEB, ATP1A1, CAPZB, POLR2H, DDX18, CCDC86, NIPSNAP1, DRG1, RPS3A, PRKCA,
RPS6, XRN2, DYNC1LI2, ELAVL1, CPSF6, GUF1, NOLC1, TJP1, ABCF1, HNF4A, CTNNB1, GFPT1, TJP2, NAA38, POLR2C, EHD4, STXBP5, CDK2, FEN1, LYZ, DKC1, CSE1L, DDX5, HACD3, RPN1,
TRMT61A, KIFC1, CUL3, MCM5, RRAS, USP10, METTL17, LSM6, CTNND1, RPS17, DYRK1B, H1-10, RAC2, LSM3, EIF4B, DPY30, LMNB1, RABL6, RBM14, RECQL, GPKOW, API5, CDK1, MTREX, SRRT,
SNRNP200, ARCN1, TPM4, TRIM28, MTDH, PARP1, GRB7, TLN1, TTC39B, GTPBP1, MOGS, UCK2, AHNAK, TARDBP, CTCF, CNOT9, RPP38, SAR1A, FHOD1, NUDT21, SRP14, RPL22, ACLY, TRA2B, SCCPDH,
RAN, RBM42, UBE2N, SSRP1, PUS1, EPB41L5, SGPL1, EIF3A, HDLBP, MYO1C, HSD17B4, UTP18, RPS2, SEC22B, PTPN9, DUS3L, POLR3D, SRP72, FANCI, RPS3, PKM, SREK1, RPL35, DAZAP1, RTCB,
CPNE3, ARF4, ARHGEF6, HNRNPD, PRKCD, PSPC1, DTYMK, EXOSC2, LYN, RAB11A, TMOD3, NELFB, HNRNPH1, USP7, EIF3L, DDX39B, GRWD1, AIMP1, HLA-A, SEC16A, HNRNPA3, PECR, DIAPH1, TOP1, RPS28,
PDS5A, SUPT5H, TFAM, PABPN1, MCM2, BZW2, IQSEC1, RPL19, RSL1D1, CHMP2A, RTCA, C19orf53, HNRNPA1, NME2, MYH9, VTA1, CFL1, SLC25A3, TMEM109, ALDH1B1, RPL24, ARF5, SART1, UHRF1, TAF15,
CROCC, COPB1, EIF4H, FASTKD2, TSLIG3B, RPS7, ARF6, EXOSC9, ECPAS, H1-5, ADAP1, EIF2S1, TTC7A, HLA-B, EPCAM, EWSR1, DHX16, SRSF7, SNTB2, GNPAT, H1-4, MRM1, U2AF2, RPS10, PCBP2,
SF3B5, SNRPA1, NARS2, CPT1A, HARS1, SFPQ, CYTH1, PRKDC, FIP1L1, SNRPB2, CLTC, BUD23, SEPTIN2, PKN2, LSM14B, MATR3, CNN2, RPS26, DHX15, EMG1, DYNC1H1, ITGB4, TSLIG2, FUBP1, STRAP,
ACBD5, CTTN, ACSL3, HNRNPK, TSN, SERBP1, MYO18A, LONP1, SNRPD3, XRCC5, EIF3B, TOX4, TIA1, PDZD8, PTBP1, THRAP3, POP4, COPA, ARHGAP8, HMGB3, MAP4, SRSF1, LAD1, MME, AGPS,
ZNF185, HNRNPA2B1, GAR1, PLEK2, RPS8, CTNNA1, SEPTIN9, RPL23, HNRNPL, MPHOSPH10, AIP, ESF1, CPSF1, TFRC, HSPA8, LIN28B, CHMP4B, EIF3F, IGF2BP3, ST6GAL2, NONO, RPS24, POLR2E, FXR1, SPTBN1,
IQGAP1, FASN, SARNP, RBM39, RPN2, EXOSC4, MARCKSL1, XRCC1, TSPAN8, RPS11, NARS1, PTGES2, POLD1, NSF, DDX54, TPD52, MCM4, EIF3D, SVIL, LZTS2, SRSF9, RFC1, SMC1A, RPS9, SQOR,
AP2B1, TBC1D4, ALG3, MARVELD2, FN1, SDAD1, UBC, DNAH1

Gene list: ADD3
adducin 3 (gamma). Adducins are heteromeric proteins composed of different subunits referred to as adducin alpha, beta and gamma. The three subunits are encoded by distinct genes and belong to a family of membrane skeletal proteins involved in the assembly of spectrin-actin network in erythrocytes and at sites of cell-cell contact in epithelial tissues. While adducins alpha and gamma are ubiquitously expressed, the expression of adducin beta is restricted to brain and hematopoietic tissues. Adducin, originally purified from human erythrocytes, was found to be a heterodimer of adducins alpha and beta. Polymorphisms resulting in amino acid substitutions in these two subunits have been associated with the regulation of blood pressure in an animal model of hypertension. Heterodimers consisting of alpha and gamma subunits have also been described. Structurally, each subunit is comprised of two distinct domains. The amino-terminal region is protease resistant and globular in shape, while the carboxy-terminal region is protease sensitive. The latter contains multiple phosphorylation sites for protein kinase C, the binding site for calmodulin, and is required for association with spectrin and actin. Alternatively spliced adducin gamma transcripts encoding different isoforms have been described. The functions of the different isoforms are not known. [provided by RefSeq, Jul 2008] (NCBI Entrez Gene Database, 120)
Link: http://www.ncbi.nlm.nih.gov/gene/120
